Relations of Homo sapiens SLITRK4 in MSigDB transcription factor motif sets, through Pathway Commons

SLITRK4 has its expression controlled by E2F1; E2F4; HIF1A; LEF1; MEF2A; POU1F1; POU2F1; RREB1; SP1; STAT5A; TFDP1; TFDP2; TP53; ZEB1.